Pathway: Androgen biosynthesis
Species: Rattus norvegicus
Database: Reactome, Enrichment Map gene sets
Identifier: 10184937
Note: members projected from human orthologs

Genes (14):
Cga, Cyp17a1, Hsd17b12, Hsd17b3, Hsd3b, Hsd3b1, Hsd3b2, Hsd3b5, Hsd3b5-ps1, Lhb, Pomc, Srd5a1, Srd5a2, Srd5a3
